Organism: Homo sapiens
Source: Harmonizome dataset CTD Gene-Chemical Interactions
Set type: chemical
Association: gene-chemical associations by manual literature curation
Measurement: association by literature curation

Genes (7):
- C3 (complement C3)
- C5 (complement C5)
- EPO (erythropoietin)
- IL1A (interleukin 1 alpha)
- IL1B (interleukin 1 beta)
- IL6 (interleukin 6)
- TNF (tumor necrosis factor)

Gene set: Staphylococcal Protein A
Link: http://ctdbase.org/detail.go?type=chem&acc=D013205
